Buprenorphine
Homo sapiens, Harmonizome dataset DrugBank Drug Targets

A morphinane alkaloid that is 7,8-dihydromorphine 6-O-methyl ether in which positions 6 and 14 are joined by a -CH2CH2- bridge, one of the hydrogens of the N-methyl group is substituted by cyclopropyl, and a hydrogen at position 7 is substituted by a 2-hydroxy-3,3-dimethylbutan-2-yl group. (Chemical Entities of Biological Interest Ontology, CHEBI_3216)

Link: http://www.drugbank.ca/drugs/DB00921
Set type: drug
Association: protein-drug associations by manual literature curation
Measurement: association by literature curation

Genes (10):
CYP2A6, CYP2C8, OPRM1, CYP3A5, CYP3A7, ABCG2, OPRK1, CYP2C18, OPRD1, UGT1A9
